deoxycytidine kinase activity
Xenopus laevis, Gene Ontology annotations

Catalysis of the reaction: NTP + deoxycytidine = NDP + CMP.

Identifier: GO:0004137
Parent terms: is a deoxynucleoside kinase activity
Aspect: molecular function
Evidence codes: IDA direct assay; IEA electronic annotation

Genes annotated directly (5):
- dck.1l.L (deoxycytidine kinase, gene 1 like L homeolog): enables, IEA
- dck.2.L (deoxycytidine kinase, gene 2 L homeolog): enables, IDA PMID:27906638; IEA
- dck.L (deoxycytidine kinase, gene 1 L homeolog): enables, IDA PMID:27906638; IEA
- dck.S (deoxycytidine kinase, gene 1 S homeolog): enables, IEA
- tk2.S (thymidine kinase 2, mitochondrial S homeolog): enables, IEA
